# maltose transport

Organism: Escherichia coli K-12
Source: Gene Ontology annotations
Aspect: biological process
Evidence codes: EXP inferred from experiment; IBA biological aspect of ancestor; IDA direct assay; IEA electronic annotation; IGI genetic interaction; IMP mutant phenotype

The directed movement of maltose into, out of or within a cell, or between cells, by means of some agent such as a transporter or pore. Maltose is the disaccharide 4-O-alpha-D-glucopyranosyl-D-glucopyranose, an intermediate in the catabolism of glycogen and starch.

Genes annotated directly (7):
- lamB (maltose outer membrane channel/phage lambda receptor protein): involved in, IEA
- malE (maltose ABC transporter periplasmic binding protein): acts upstream of or within, IDA PMID:2026607; IDA PMID:2155217; IGI with lamB, malF, malG, malK PMID:2155217; IMP PMID:6997044; 1 more | involved in, IBA
- malF (maltose ABC transporter membrane subunit MalF): acts upstream of or within, IDA PMID:2026607
- malG (maltose ABC transporter membrane subunit MalG): acts upstream of or within, IDA PMID:2026607 | involved in, IBA
- malK (maltose ABC transporter ATP binding subunit): acts upstream of or within, IDA PMID:2026607
- malX (PTS enzyme IIBC component MalX): acts upstream of or within, EXP PMID:1856179
- ompG (outer membrane porin G): involved in, IEA

Identifier: GO:0015768
Parent terms: is a disaccharide transport
Child terms with annotated genes: maltose transmembrane transport (4)
